Organism: Rattus norvegicus
Source: miEAA, miRWalk GO mature

microRNAs (11):
- rno-miR-1-3p
- rno-miR-124-3p
- rno-miR-133a-3p
- rno-miR-133b-3p
- rno-miR-18a-5p
- rno-miR-206-3p
- rno-miR-214-3p
- rno-miR-30c-5p
- rno-miR-320-3p
- rno-miR-34a-5p
- rno-miR-494-3p

microRNA set: GO0030324 lung development
